GOCC_PARALLEL_FIBER_TO_PURKINJE_CELL_SYNAPSE
Homo sapiens, MSigDB 2026.2.Hs, GO cellular component

parallel fiber to Purkinje cell synapse

Exact source: GO:0098688

Members (23):
SPTBN2, KCNJ3, CADPS2, PPP3R1, CNTN6, TMEM240, ATP2B3, CBLN3, GNAO1, CALB2, CBLN1, GRID2IP, GRID2, GNB5, UNC13C, P2RX6, CADM3, SUSD4, GPM6A, CTNNA2, SLC16A7, SLC6A9, KCNJ9
